# ubiquitin recycling (GO:0010992)

Organism: Drosophila melanogaster
Source: FlyEnrichr library GO Biological Process GeneRIF Predicted zscore
Set type: genes predicted for the term from their co-expression with genes already linked to it

Genes (82):
- 18w (18 wheeler)
- Act5C (Actin 5C)
- Ask1 (Apoptotic signal-regulating kinase 1)
- bou (boudin)
- bowl (brother of odd with entrails limited)
- Cad99C (Cadherin 99C)
- CBP (sarcoplasmic calcium-binding protein)
- Cep135 (Centrosomal protein 135kDa)
- ci (cubitus interruptus)
- crb (crumbs)
- CtBP (C-terminal Binding Protein)
- Dlish (Dachs ligand with SH3s)
- dlp (dally-like)
- drl (derailed)
- ds (dachsous)
- Duox (Dual oxidase)
- ec (echinus)
- ed (echinoid)
- Egfr (Epidermal growth factor receptor)
- eIF4A (eukaryotic translation initiation factor 4A)
- en (engrailed)
- esn (espinas)
- exd (extradenticle)
- eyg (eyegone)
- Fas3 (Fasciclin 3)
- fj (four-jointed)
- ft (fat)
- fw (furrowed)
- fz (frizzled)
- fz2 (frizzled 2)
- GILT1 (Gamma-interferon-inducible lysosomal thiol reductase 1)
- Gli (Gliotactin)
- grh (grainy head)
- grp (grapes)
- gukh (GUK-holder)
- heph (hephaestus)
- hh (hedgehog)
- Hsp27 (Heat shock protein 27)
- ihog (interference hedgehog)
- IKKepsilon (I-kappaB kinase epsilon)
- Inx2 (Innexin 2)
- Inx3 (Innexin 3)
- kkv (krotzkopf verkehrt)
- klar (klarsicht)
- magu (magu)
- MED24 (Mediator complex subunit 24)
- mew (multiple edematous wings)
- mirr (mirror)
- mth (methuselah)
- N (Notch)
- noc (no ocelli)
- Nrx-IV (Neurexin IV)
- nub (nubbin)
- numb (numb)
- ogre (optic ganglion reduced)
- pcs (parcas)
- PlexB (Plexin B)
- pon (partner of numb)
- Psi (P-element somatic inhibitor)
- pzg (putzig)
- Rack1 (Receptor of activated protein kinase C 1)
- robo2 (roundabout 2)
- rols (rolling pebbles)
- rump (rumpelstiltskin)
- salm (spalt major)
- sas (stranded at second)
- sdk (sidekick)
- shf (shifted)
- shg (shotgun)
- sinu (sinuous)
- sn (singed)
- snRNP-U1-70K (small ribonucleoprotein particle U1 subunit 70K)
- Spt6 (Spt6)
- tkv (thickveins)
- Tollo (tollo)
- Top2 (Topoisomerase 2)
- trn (tartan)
- Tudor-SN (Tudor staphylococcal nuclease)
- Uba2 (Ubiquitin-like activating enzyme 2)
- uif (uninflatable)
- vari (varicose)
- wg (wingless)
